DGIdb Drug Targets 2026
Organism: Homo sapiens
Source: Harmonizome
Sets of proteins targeted by drugs by data aggregation

BCG VACCINE: CSF2, KLK3, IL2, PIK3CB
LAPAQUISTAT ACETATE: FDFT1
CYCLOSPORIN H: FPR1
COMPOUND 74A [PMID: 27077528]: TRPV3
COMPOUND 1B [PMID: 9871762]: SQLE
MK-2894: PTGER4
HEXOCYCLIUM: CHRM5, CHRM4, CHRM2, CHRM3
TAS-106: POLR3A, POLR1A, POLR2A
C-MET INHIBITOR: MET
UFP-505: OPRD1, OPRM1
MAGNESIUM OXYBATE: GABBR2, GABBR1
TIRAPAZAMINE: CYP7B1, NOS1, TOP2A, TP53
  A member of the class of benzotriazines that is 1,2,4-benzotriazine carrying an amino substituent at position 3 and two oxido substituents at positions 1 and 4. (Chemical Entities of Biological Interest Ontology, CHEBI_78887)
FLT-3 INHIBITOR III: FLT3
EXAMPLE 1.11 [WO2014139978]: ENPP2
EVANS BLUE FREE ACID: GLS, KAT2A, USP1, POLK
RETRO-INVERSO PEPTIDE: CTLA4
MRS4654: P2RY14
INSULIN, ISOPHANE: INSR
HARPAGOSIDE: EHMT2
COMPOUND 15 [PMID: 35450354]: TLR8
AUS-131: ESR2
AROMATASE INHIBITOR: KMT2C, PLA2G1B, ESR1
DIBROMOACETIC ACID: RECQL, NFE2L2
AFIMOXIFENE: MYC, FGFR1, ESR1
  A tertiary amino compound that is tamoxifen in which the phenyl group which is in a Z- relationship to the ethyl substituent is hydroxylated at the para- position. It is the active metabolite of tamoxifen. (Chemical Entities of Biological Interest Ontology, CHEBI_44616)
COMPOUND 5 [PMID: 19338355]: GSK3B
PROLINE: PPIB, PPIA
GLYCOSYLATED RECOMBINANT HUMAN INTERLEUKIN-7: IL7R, IL2RG
[125I]BH-NMB (HUMAN, MOUSE, RAT): NMBR
[125I]NDP-MSH: MC5R, MC1R, MC3R, MC4R
OXAPROZIN: EPHX2, COX8A, PTGS2, PTGS1
